# Leber congenital amaurosis 3

Organism: Xenopus laevis
Source: Alliance of Genome Resources disease annotations
Evidence codes: IEA electronic annotation

A Leber congenital amaurosis that has material basis in mutation in the SPATA7 gene on chromosome 14q31.

Associated genes (1):
- spata7.L (spermatogenesis associated 7 L homeolog): implicated via orthology, IEA based on SPATA7 (Hsa)

Identifier: DOID:0110331
Synonyms: amaurosis congenita of Leber, 3; LCA3; Leber Congenital Amaurosis Type 3; SPATA7-RELATED CONDITION
Parent terms: is a monogenic disease; is a retinitis pigmentosa; is a Leber congenital amaurosis
